regulation of anatomical structure morphogenesis
Homo sapiens, Harmonizome dataset GO Biological Process Annotations 2023

Any process that modulates the frequency, rate or extent of anatomical structure morphogenesis. (Gene Ontology, GO_0022603)

Link: http://amigo.geneontology.org/amigo/term/GO_0022603
Set type: biological process
Association: gene-biological process associations from curated gene annotations
Measurement: association by literature curation

Genes (128):
ABI2, ABI3, ADGRA2, ADGRB3, ARHGAP35, ARHGAP44, BCL6, BCL9L, BMPER, BRSK1, BRSK2, CAMSAP1, CAPZB, CCM2, CDH2, CDK5, CDK5R1, CDX1, CDX2, CEACAM1, CFL1, CHN1, CHRNA3, CHRNB2, CLASP1,
CLASP2, CLDN3, CLDN4, CRB2, CTNNB1, CXCL13, CYRIB, DAG1, DLL1, EFNA5, EGLN1, EMP2, EPHA2, EPHA4, EPHB3, ERBB2, ETS1, FERMT2, FGF2, FGFR2, FITM2, FLT4, FMNL2, GDNF, GPNMB,
GSK3B, HECW1, HECW2, HMOX1, HTATIP2, IL6, INF2, KIF13B, KIF1A, KNDC1, KRIT1, KRT1, LARP4, LEP, LFNG, LRRC4C, LRRK2, LZTS1, LZTS3, MAPT, MARCHF5, MARK2, MEF2C, MTCH2, MYO19,
NEDD4, NEDD4L, NF1, NOL3, NSMF, OR10J5, PAK1, PAK2, PAK3, PDCD10, PDLIM5, PDZD8, PHIP, PHLDB1, PHLDB2, PID1, PIK3CG, PLXND1, POGLUT1, PPFIA2, RAP2A, RAPGEF3, RC3H1, RNH1, RUFY3,
SARM1, SDC2, SEMA4D, SFRP1, SH3D19, SHANK3, SIPA1L1, SP100, SPARC, SRCIN1, STAT2, STRIP1, TANC2, TBX1, TGFB1, TNFAIP3, TNIK, TSPAN12, VASH1, VASH2, WARS1, WTIP, ZDHHC15, ZMYM3, ZMYM4,
ZMYM6, ZNF135, ZRANB1
